Compound: Cyprodinil
Species: Homo sapiens
Database: DSigDB
Evidence: PubChem bioassay activity

Targets (5):
- AR (androgen receptor): Potency 48.9662 uM
- ESR1 (estrogen receptor 1): Potency 9.6885 uM
- NR1I2 (nuclear receptor subfamily 1 group I member 2): Potency 28.1838 uM
- NFE2L2 (NFE2 like bZIP transcription factor 2): Potency 27.306 uM; Potency 54.4827 uM
- AHR (aryl hydrocarbon receptor): Potency 50.1187 uM; AhR Potency (uM) 61.1306 uM; Potency 68.5896 uM
